Organism: Homo sapiens
Source: Harmonizome dataset HPO Gene-Disease Associations
Set type: phenotype
Association: gene-phenotype associations by mapping disease genes to disease phenotypes
Measurement: association by data aggregation

Genes (8):
- BAP1 (BRCA1 associated deubiquitinase 1)
- CDKN2A (cyclin dependent kinase inhibitor 2A)
- ERCC3 (ERCC excision repair 3, TFIIH core complex helicase subunit)
- MITF (melanocyte inducing transcription factor)
- NRAS (NRAS proto-oncogene, GTPase)
- POLH (DNA polymerase eta)
- PTEN (phosphatase and tensin homolog)
- XPC (XPC complex subunit, DNA damage recognition and repair factor)

Gene list: cutaneous melanoma
A skin cancer that has_material_basis_in melanocytes. (Human Disease Ontology, DOID_8923)
Link: http://compbio.charite.de/hpoweb/showterm?id=HP:0012056
